# P02740 De novo pyrimidine ribonucleotides biosythesis

Organism: Mus musculus
Source: miEAA, miRWalk Pathways mature

microRNAs (3):
- mmu-miR-124-3p
- mmu-miR-324-3p
- mmu-miR-501-3p
